Relations of Homo sapiens NUDT10 in MSigDB transcription factor motif sets, through Pathway Commons

NUDT10 has its expression controlled by CEBPA; EGR4; FOXN1; FOXO4; JUN; KLF12; MAFG; NF1; NFE2; NFE2L1; NFE2L2; NRF1; SP1.